Organism: Caenorhabditis elegans
Source: TF2DNA, genes with a predicted binding site upstream (part 2 of 2)

Predicted targets, continued:
magu-3, mai-1, malt-1, mam-1, mam-3, mam-6, mam-7, manf-1, mans-1, maph-1.2, maph-1.3, marb-1, mask-1, mat-1, math-1, math-11, math-13, math-29, math-31, math-32, math-33, math-38, math-45, math-7, mbk-2,
mbl-1, mboa-2, mbtr-1, mca-1, mca-2, mca-3, mcm-10, mcm-2, mcm-3, mcm-4, mcm-5, mcm-7, mcp-1, mcrs-1, mct-1, mct-2, mct-6, mcu-1, mdf-1, mdl-1, mdt-17, mdt-18, mdt-22, mdt-26, mdt-30,
mdt-8, mec-10, mec-15, mec-8, mecr-2, meg-1, meg-2, meg-3, meg-4, mei-1, mei-2, meic-1, mek-1, mel-46, melo-2, memb-2, memi-2, memi-3, men-1, mep-1, mes-2, mes-4, mes-6, met-1, metl-6,
metl-9, metr-1, mett-10, mev-1, mex-1, mex-3, mex-6, mgl-3, mib-1, mif-1, mig-1, mig-14, mig-22, mig-32, mig-5, mip-1, miro-1, miro-2, mis-12, mix-1, mks-6, mlc-2, mlc-3, mlh-1, mlk-1,
mlp-1, mlst-8, mlt-7, mlt-8, mlt-9, mltn-12, mltn-13, mltn-5, mms-19, mnk-1, mnm-2, moa-2, mob-4, moc-3, mocs-1, moe-3, mog-2, mom-2, mop-25.2, mop-25.3, morc-1, mpc-2, mpdu-1, mpk-2, mppa-1,
mppb-1, mppe-1, mps-2, mps-3, mpst-7, mpz-3, mrck-1, mre-11, mrg-1, mrp-3, mrp-4, mrp-7, mrpl-11, mrpl-18, mrpl-2, mrpl-20, mrpl-28, mrpl-36, mrpl-37, mrpl-38, mrpl-39, mrpl-44, mrpl-45, mrpl-55, mrpl-9,
mrps-12, mrps-15, mrps-16, mrps-17, mrps-18C, mrps-23, mrps-24, mrps-25, mrps-26, mrps-28, mrps-34, mrps-7, msa-1, msh-5, msp-79, msp-81, msrp-5, mtcl-1, mtm-10, mtm-5, mtr-4, mtss-1, mtx-1, mua-3, mus-101,
mut-14, mxl-3, mxt-1, myo-2, myo-5, myrf-2, mys-2, nab-1, nadk-1, nadk-2, nanp-1, nape-2, nars-1, nas-1, nas-12, nas-13, nas-15, nas-17, nas-18, nas-23, nas-32, nas-36, nas-39, nas-6, nas-9,
nasp-1, natb-1, natc-1, natc-3, nath-10, nbet-1, ncam-1, ncbp-1, nck-1, ncl-1, ncr-2, ncs-1, ncs-3, ncx-6, ncx-9, ndab-2, ndg-4, ndnf-1, ndrr-2, ndua-13, ndua-2, ndua-5, ndua-7, ndua-8, ndub-11,
ndub-6, ndub-7, ndub-8, nduf-11, nduf-6, nduf-7, nduf-9, ndx-2, ndx-4, nefr-1, nekl-2, nemp-1, nep-1, nep-13, nep-15, nep-16, nep-17, nep-18, nep-2, nep-25, nep-9, neto-1, nex-2, nfx-1, nfyc-1,
ngn-1, nhl-1, nhr-106, nhr-125, nhr-128, nhr-13, nhr-134, nhr-136, nhr-14, nhr-156, nhr-157, nhr-174, nhr-175, nhr-18, nhr-182, nhr-183, nhr-184, nhr-186, nhr-193, nhr-194, nhr-2, nhr-20, nhr-203, nhr-212, nhr-217,
nhr-222, nhr-233, nhr-244, nhr-246, nhr-250, nhr-257, nhr-261, nhr-265, nhr-270, nhr-273, nhr-277, nhr-282, nhr-283, nhr-285, nhr-286, nhr-41, nhr-43, nhr-46, nhr-47, nhr-52, nhr-54, nhr-61, nhr-64, nhr-66, nhr-69,
nhr-72, nhr-73, nhr-79, nhr-8, nhr-80, nhr-81, nhr-94, nhx-5, nifk-1, nipi-4, nish-1, nkcc-1, nlf-1, nlg-1, nlp-10, nlp-14, nlp-18, nlp-23, nlp-24, nlp-26, nlp-29, nlp-40, nlp-45, nlp-47, nlp-48,
nlp-49, nlp-53, nlp-57, nlp-58, nlp-62, nlp-67, nlp-69, nlp-76, nlp-88, nlr-1, nmad-1, nmrk-1, nmt-1, nmy-1, nmy-2, noca-2, nol-10, nos-2, nos-3, nosr-1, npax-4, nphp-1, nphp-2, npp-1, npp-11,
npp-15, npp-18, npp-20, npp-22, npp-27, npp-3, npp-5, npp-6, npp-7, npp-8, npp-9, npr-12, npr-18, npr-19, npr-29, npr-37, npr-39, npr-41, npr-43, npr-6, nprl-2, nra-1, nra-2, nrde-3, nspa-1,
nspa-10, nspa-3, nspa-6, nspa-7, nspb-12, nspd-1, nspd-3, nspd-5, nspd-6, nspd-7, nspd-9, nspe-6, nspg-4, nspg-9, nsph-1.2, nsph-4.1, nsph-4.2, nsph-4.3, nssp-13, nssp-17, nssp-18, nssp-2, nssp-21, nssp-30, nssp-35,
nssp-40, nssp-42, nssp-48, nssp-51, nssp-54, nssp-55, nssp-6, nssp-66, nssp-67, nssp-71, nssp-74, nssp-75, nssp-80, nssp-89, nstp-10, nsun-1, nsun-5, ntc-1, ntl-11, ntl-2.1, ntl-9, nuaf-5, nuaf-6, nuaf-7, nucb-1,
nud-1, num-1, nyn-1, nyn-2, oac-12, oac-13, oac-15, oac-27, oac-3, oac-30, oac-35, oac-36, oac-39, oac-4, oac-44, oac-45, oac-49, oac-52, oac-9, obr-3, odd-2, odr-2, oef-1, oig-3, oma-2,
oops-1, orai-1, orc-3, osm-11, osm-3, osm-8, otpl-5, otpl-6, otub-4, oxi-1, pab-1, pab-2, pabp-2, pac-1, pacl-1, pal-1, pals-13, pals-18, pals-28, pals-29, pals-3, pals-33, pals-34, pals-40, pam-1,
panl-3, par-1, par-2, par-3, par-5, parn-2, parp-1, pars-2, pas-2, pas-5, pas-7, pash-1, pat-12, patr-1, pax-3, pbrm-1, pbs-1, pbs-4, pbs-6, pbs-7, pccb-1, pcf-11, pck-3, pcmd-1, pcn-1,
pcrg-1, pct-1, pcyt-2.1, pde-6, pdf-2, pdhb-1, pdi-2, pdi-3, pdi-6, pdp-1, pdr-1, pdtf-1, pdxk-1, pei-2, perm-1, perm-3, perm-5, pes-1, pes-4, pfd-1, pfd-5, pgal-1, pghm-1, pgk-1, pgl-1,
pgm-1, pgp-9, pgph-1, pha-1, pha-2, phac-1, phaf-1, phat-4, phat-5, phat-8, phdh-1, phf-15, phf-31, phip-1, phka-1, phlp-2, pho-11, pho-8, picd-1, pid-1, pid-2, pid-4, pifk-1B, pig-1, pigk-1,
pigl-1, pigw-1, pin-2, pinn-1, pitr-4, pix-1, pkc-3, plc-1, plc-4, pld-1, plk-1, plk-3, plpr-1, plx-1, plx-2, pnpt-1, pola-1, pold-1, pold-2, pole-1, pole-4, polg-1, polq-1, popl-1, pot-1,
pot-2, pot-3, ppfr-1, ppfr-2, pph-4.1, pph-4.2, ppm-1.D, ppm-1.G, ppm-1.H, ppm-2, ppw-1, pqbp-1.2, pqe-1, pqn-13, pqn-2, pqn-20, pqn-21, pqn-22, pqn-26, pqn-36, pqn-41, pqn-52, pqn-57, pqn-68, pqn-72,
pqn-87, pqn-88, pqn-90, pqn-91, pqn-94, prde-1, prdh-1, prel-3, prg-1, prg-2, prhg-1, pri-2, prmt-1, prmt-4, pro-1, pro-2, prp-31, prp-4, prp-40, prp-8, prx-1, prx-19, pry-1, psf-2, psr-1,
ptp-1, ptp-3, ptp-5.1, ptpn-22, ptr-11, ptr-13, ptr-14, ptr-15, ptr-23, ptr-25, ptr-5, ptr-9, ptrg-1, puf-11, puf-12, puf-3, puf-4, puf-7, pup-3, pus-1, pygl-1, pyr-1, R01E6.2, R01H10.4, R01H2.7,
R01H2.8, R02D5.6, R02D5.9, R02F11.1, R02F11.10, R03A10.5, R03D7.15, R04D3.3, R04F11.2, R04F11.5, R05D3.6, R05D7.2, R05F9.9, R05G6.4, R05G6.5, R05G9.3, R05H11.2, R05H5.3, R06A10.3, R06A10.4, R06C1.4, R06C1.6, R06C7.2, R06F6.12, R06F6.8,
R07B1.9, R07E3.7, R07E5.15, R07E5.17, R08A2.1, R08A2.2, R08C7.1, R08C7.12, R08D7.5, R08E5.1, R08F11.4, R09F10.3, R09F10.8, R102.4, R106.1, R107.5, R10D12.13, R10D12.6, R10E12.2, R10E4.7, R10F2.4, R10F2.6, R10H10.7, R11.4, R119.1,
R119.5, R11A5.3, R11A5.6, R12A1.3, R12C12.5, R12C12.7, R12E2.13, R12E2.15, R12E2.7, R12E2.8, R12G8.1, R13A1.10, R13A5.7, R13D11.1, R144.10, R148.3, R148.5, R186.8, R193.2, rab-18, rab-30, rab-39, rab-6.1, rabr-1, rac-2,
rad-50, rad-54.L, ral-1, ram-2, ran-1, ran-3, ran-4, ran-5, rap-3, ras-1, rba-1, rbc-2, rbg-1, rbm-25, rbm-39, rbm-5, rbm-7, rbx-2, rcat-1, rcor-1, rde-11, rde-8, rec-8, rei-1, reps-1,
rfgp-1, rfip-2, rfl-1, rft-2, rga-1, rga-5, rga-9, rgef-1, rgr-1, rgs-11, rgs-4, rgs-6, rgs-7, rgs-8.1, rgs-8.2, rha-2, rhr-2, rib-2, ric-7, ric-8, rif-1.1, rig-3, rig-4, rike-1, rimb-1,
riok-1, riok-2, rle-1, rme-2, rme-4, rmh-1, rmh-2, rml-1, rml-5, rnf-1, rnf-113, rnf-121, rnh-1.2, rnh-1.3, rnp-1, rnp-2, rnp-3, rnp-5, rnp-7, rnp-8, rnr-1, rnr-2, rod-1, rol-1, rol-8,
rom-2, rom-4, romo-1, row-1, rpa-1, rpa-2, rpb-2, rpb-7, rpb-8, rpc-1, rpi-2, rpl-11.2, rpl-12, rpl-14, rpl-23A.1, rpl-31, rpl-34, rpl-35A, rpl-37.1, rpl-37.2, rpl-37A, rpl-39, rpl-4, rplp-1, rplp-2.2,
rpn-11, rpn-9, rpoa-12, rps-12, rps-13, rps-17, rps-18, rps-19, rps-27A, rps-3A, rps-7, rps-8, rpt-1, rpt-2, rpt-3, rpt-4, rrf-2, rrf-3, rrsr-1, rsa-1, rsa-2, rskn-1, rsl-24D1, rsp-1, rsp-2,
rsp-3, rsp-4, rsp-5, rsp-6, rsr-1, rtfo-1, ruvb-1, ruvb-2, sahd-1, sam-4, san-1, sao-1, sap-140, saps-1, sar-1, sart-3, sas-5, sas-6, sas-7, sax-3, sbp-1, sbsp-1, sca-1, scav-3, scc-3,
scl-10, scl-23, scl-8, sco-1, scrm-7, scrt-1, sdc-2, sdc-3, sdf-9, sdha-1, sdhb-1, sds-22, sdz-1, sdz-14, sdz-16, sdz-18, sdz-19, sdz-23, sdz-3, sdz-36, sdz-5, sdz-8, sec-12, sec-24.2, sec-3,
sec-31, sec-8, sel-10, sel-2, sel-8, sel-9, selt-1.2, sem-2, sep-1, sepa-1, ser-4, ser-5, ser-6, serp-1.1, set-14, set-17, set-2, set-20, set-21, set-25, set-27, set-29, set-3, set-5, set-9,
seu-1, sftb-1, sftb-6, sfxn-1.4, sgo-1, shc-1, shc-3, shk-1, shl-1, sid-1, sid-3, simr-1, sir-2.1, ska-1, ska-3, skpo-3, skpt-1, skr-14, skr-16, skr-18, skr-5, skr-7, slc-17.2, slc-17.4, slc-17.7,
slc-17.8, slc-25A21, slc-25A46, slc-25A51, slc-30A9, slc-36.5, sld-2, slfl-4, sma-3, sma-5, sma-6, smc-4, smc-5, smg-1, smg-8, smg-9, smi-1, smn-1, smo-1, smu-2, sna-1, sna-2, snb-2, snb-5, snb-7,
snfc-5, snpc-1.1, snpc-1.3, snpc-3.1, snpc-3.4, snr-3, snr-4, snr-6, snrp-27, snrp-40.1, snt-4, snu-66, snx-1, snx-17, snx-3, soc-2, soc-3, sod-2, sod-3, soem-1, somi-1, sop-2, sop-3, sor-1, sorf-1,
sosi-1, sox-4, spat-3, spcs-2, spd-2, spd-5, spdl-1, spds-1, spe-39, spe-41, spe-44, spe-46, spe-47, spe-48, spe-6, spe-9, spg-7, spi-3, spia-1, spig-1, spig-12, spig-16, spig-6, spin-3, spin-4,
spl-1, spl-2, spn-4, spp-11, spp-13, spp-14, spp-15, spp-31, spp-4, spr-2, spr-3, spsb-2, spsp-1, spt-16, spt-5, sptf-2, sptf-3, sptl-3, spv-1, sql-1, sqst-1, sqt-3, sqv-2, sqv-5, sqv-6,
sra-3, sra-37, sra-38, srab-1, srab-10, srab-11, srab-21, srab-23, srap-1, srbc-1, srbc-13, srbc-19, srbc-25, srbc-34, srbc-38, srbc-50, srbc-6, srbc-76, srbc-77, srbc-81, srd-10, srd-29, srd-3, srd-49, srd-51,
srd-54, srd-55, srd-64, srd-66, srd-71, srd-72, srd-74, srdf-2.1, sre-42, sre-44, sre-45, sre-46, sre-49, sre-53, sre-9, srf-2, srf-3, srg-10, srg-19, srg-21, srg-23, srg-34, srg-36, srg-39, srg-69,
srh-10, srh-104, srh-123, srh-130, srh-132, srh-139, srh-140, srh-170, srh-173, srh-178, srh-181, srh-182, srh-187, srh-195, srh-20, srh-204, srh-210, srh-212, srh-214, srh-218, srh-228, srh-23, srh-240, srh-244, srh-257,
srh-258, srh-261, srh-266, srh-276, srh-277, srh-283, srh-284, srh-289, srh-290, srh-297, srh-34, srh-36, srh-38, srh-56, srh-68, srh-76, srh-77, srh-87, sri-31, sri-32, sri-34, sri-38, sri-4, sri-5, sri-54,
sri-6, sri-69, sri-71, sri-73, sri-78, srj-19, srj-20, srj-22, srj-50, srj-53, srj-55, srj-57, srlf-24, srlf-35, srm-3, srpa-72, srr-5, srr-6, srsx-17, srsx-21, srsx-3, srsx-36, srsx-37, srsx-40, srt-11,
srt-19, srt-20, srt-22, srt-23, srt-29, srt-33, srt-38, srt-4, srt-40, srt-45, srt-72, srt-74, sru-16, sru-28, sru-35, srv-28, srv-3, srw-10, srw-100, srw-113, srw-123, srw-138, srw-140, srw-17, srw-58,
srw-66, srw-68, srw-8, srw-83, srw-84, srw-85, srx-105, srx-119, srx-12, srx-125, srx-28, srx-32, srx-45, srx-46, srx-55, srx-59, srx-60, srx-7, srx-73, srx-74, srxa-11, srxa-2, srxa-9, srz-103, srz-23,
srz-37, srz-64, srz-78, srz-83, srz-90, srz-96, srz-97, ssp-10, ssq-3, ssq-4, sssh-1, stg-1, sti-1, stim-1, stn-1, sto-2, sto-6, str-102, str-12, str-140, str-150, str-153, str-155, str-175, str-18,
str-183, str-19, str-190, str-193, str-196, str-206, str-207, str-208, str-214, str-236, str-240, str-245, str-246, str-247, str-253, str-254, str-255, str-258, str-260, str-31, str-5, str-63, str-66, str-67, str-82,
str-83, str-88, str-89, str-92, strl-1, strm-1, strt-10, stt-3, subs-4, sucg-1, such-1, suco-1, suds-3, sue-1, suf-1, sulp-6, sumv-2, sup-1, sup-12, sup-18, sup-35, sup-36, sup-9, sups-1, sur-2,
sur-5, sur-6, sur-7, suro-1, svh-11, swah-1, swan-2, swd-2.2, swsn-1, swsn-3, swsn-4, swsn-6, swsn-7, swt-4, swt-7, syd-9, syf-3, syg-2, sym-1, symk-1, syp-1, syp-3, syp-4, syp-5, syp-6,
sys-1, syx-16, syx-2, syx-4, syx-6, syx-7, szy-2, szy-4, T01B4.3, T01C3.2, T01C8.3, T01D1.5, T01D1.7, T01G5.6, T01G6.10, T02B11.8, T02E1.2, T02E1.8, T02G5.14, T02G5.4, T02G6.2, T02G6.5, T02G6.6, T02H6.6, T03D3.5,
T03D8.6, T03E6.2, T03F1.11, T03F6.3, T03G11.10, T04C12.7, T04D3.1, T04D3.5, T04F3.1, T04F8.2, T04F8.3, T04F8.9, T05A1.5, T05A10.6, T05A12.3, T05A7.3, T05B9.1, T05B9.2, T05C1.2, T05C12.11, T05D4.5, T05E12.9, T05F1.15, T05F1.2, T05F1.4,
T05F1.9, T06A10.106, T06D10.3, T06D4.2, T06D8.10, T06E6.1, T06F4.1, T06G6.3, T06H11.2, T07C4.3, T07D10.3, T07F10.3, T07F10.5, T07F12.1, T07F12.2, T07F8.4, T07G12.8, T08B6.1, T08B6.4, T08D2.5, T08D2.6, T08D2.8, T08G11.3, T08G2.2, T08G3.7,
T09A12.1, T09A5.15, T09B4.2, T09B9.4, T09D3.8, T09D3.9, T09E11.3, T09E11.9, T09F5.12, T10B11.8, T10B5.3, T10C6.10, T10C6.15, T10C6.6, T10C6.7, T10D4.6, T10D4.7, T10E9.2, T11F8.2, T11F9.10, T11F9.13, T12A7.10, T12A7.2, T12D8.9, T12G3.2,
T13F2.2, T13F2.6, T13G4.4, T13G4.7, T13H5.1, T14B1.1, T14B4.3, T14B4.5, T14G8.3, T15D6.11, T15D6.8, T16A9.3, T16G12.10, T16G12.6, T16H12.1, T16H12.13, T16H12.3, T18D3.1, T18D3.9, T19C4.5, T19C9.10, T19D12.6, T19H12.2, T19H5.4, T20B12.3,
T20B3.14, T20B6.1, T20D3.11, T20D4.15, T20D4.16, T20F5.4, T20F5.7, T21B10.4, T21B4.15, T21B6.3, T21C12.8, T21C9.13, T21E12.5, T21E8.7, T21H3.1, T22B3.3, T22B7.4, T22C1.1, T22C1.5, T22D1.18, T22D1.5, T22D1.8, T22E5.6, T22F3.10, T22F3.11,
T22F3.12, T23B12.6, T23B3.1, T23B3.6, T23B5.3, T23B5.4, T23D8.3, T23E1.1, T23G11.1, T23G5.3, T23H2.3, T24A6.1, T24B8.7, T24C4.2, T24D1.3, T24D5.2, T24D5.3, T24E12.13, T24E12.2, T24E12.6, T24F1.7, T24H10.1, T24H10.4, T25B6.6, T25D10.1,
T25D3.4, T25E12.16, T25E12.6, T25G12.1, T25G12.11, T25G12.2, T25G3.1, T26C11.2, T26C12.1, T26C12.2, T26C5.3, T26C5.4, T26E3.4, T26E3.7, T26E4.4, T26G10.1, T26H8.5, T27A10.2, T27A10.6, T27A3.8, T27A8.4, T27E9.2, T28A11.13, T28A11.16, T28A11.17,
T28A8.6, T28B11.1, T28C12.6, T28D9.1, T28D9.11, T28D9.4, T28F2.1, T28F4.6, tac-1, tads-1, taf-10, taf-11.2, taf-12, taf-4, taf-6.1, taf-6.2, tag-124, tag-131, tag-180, tag-229, tag-266, tag-267, tag-276, tag-278, tag-281,
tag-296, tag-329, tag-335, tag-353, tag-51, tag-52, tag-96, tag-97, tap-1, tars-1, tasp-1, tass-1, tat-2, tat-3, tat-4, tat-6, tatn-1, tax-6, tba-2, tba-5, tba-9, tbb-1, tbc-1, tbc-10, tbc-14,
tbc-18, tbc-20, tbc-3, tbca-1, tbcb-1, tbcd-1, tbx-11, tbx-2, tbx-37, tbx-41, tbx-9, tctn-1, tdc-1, tdpo-1, tebp-2, teg-1, teg-4, tgn-38, tgs-1, thk-1, thn-1, thn-4, thum-1, thum-3, tiar-2,
tim-1, timm-23, tin-13, tin-44, tir-1, tln-1, tlp-1, tmbi-4, tmc-2, tmed-10, tmem-135, tmem-258, tmem-39, tni-3, tnt-2, tnt-4, toc-1, toca-2, toe-2, tofu-1, tofu-7, toh-1, tol-1, tomm-20, top-2,
top-3B, tos-1, tost-1, tpan-1, tph-1, tpi-1, tppp-1, tpra-1, tra-2, tra-4, trap-2, trap-3, trcs-1, tre-2, trf-1, trh-1, trm-2A, trm-61A, trp-1, trp-4, trpl-2, trpp-1, trpp-10, trpp-4, trpp-5,
trr-1, trx-1, trx-3, try-1, try-12, try-16, try-5, try-8, try-9, tsct-1, tsen-2, tsp-17, tsr-1, ttb-1, ttbk-3, ttc-37, ttc-4, ttll-9, ttm-1, ttm-5, ttr-11, ttr-16, ttr-26, ttr-32, ttr-37,
ttr-42, ttr-45, ttr-57, ttr-6, ttr-8, tufm-1, tufm-2, tut-2, twf-2, twk-10, twk-13, twk-2, twk-25, twk-26, twk-30, twk-31, twk-34, twk-35, twk-42, twk-43, twk-5, txbp-3, txdc-17, txdc-9, txt-19,
txt-7, txt-9, tyms-1, tyra-3, uaf-2, uba-5, ubc-18, ubc-19, ubc-20, ubc-21, ubc-22, ubc-23, ubc-6, ubc-7, ubc-9, ubq-1, ubql-1, ubxn-2, ubxn-3, ubxn-5, ucr-1, ucr-2.1, uev-2, ufd-2, ugt-10,
ugt-28, ugt-30, ugt-40, ugt-46, uig-1, ule-3, ulp-2, unc-103, unc-13, unc-17, unc-2, unc-22, unc-25, unc-27, unc-3, unc-31, unc-34, unc-37, unc-44, unc-45, unc-49, unc-51, unc-58, unc-59, unc-70,
unc-71, unc-73, unc-75, unc-76, unc-77, unc-78, unc-85, unc-89, unc-93, unc-96, uncp-18, urb-1, uri-1, uso-1, usp-14, usp-48, usp-5, usp-50, usp28, utp-11, uvs-1, vars-1, VC27A7L.1, vdac-1, ven-1,
VF13D12L.3, vglu-2, vha-11, vha-13, vha-16, vha-9, vkmt-1, VM106R.1, vnut-1, vpat-1, vps-2, vps-25, vps-26, vps-32.1, vps-32.2, vps-33.1, vps-34, vps-35, vps-37, vps-39, vps-50, vps-51, vps-54, vps-60, vps-72,
vrk-1, W01A11.7, W01A8.2, W01B6.5, W01H2.2, W02B12.12, W02C12.2, W02D3.12, W02D7.11, W02D7.5, W02D7.6, W02D7.9, W02D9.2, W02D9.4, W02G9.10, W02H5.11, W02H5.16, W02H5.2, W02H5.8, W02H5.9, W03A5.2, W03B1.1, W03B1.3, W03C9.5, W03D2.6,
W03D8.10, W03D8.2, W03D8.3, W03D8.9, W03F8.4, W03F9.11, W03F9.3, W03G1.5, W03G1.8, W04A4.3, W04A4.6, W04A8.3, W04A8.4, W04A8.9, W04B5.3, W04B5.5, W04C9.2, W04C9.6, W04D12.1, W04D2.4, W04E12.5, W04E12.9, W04G3.11, W04G5.16, W04G5.3,
W04G5.4, W05B2.2, W05B5.1, W05F2.3, W05F2.4, W05F2.6, W05F2.7, W05F2.8, W05G11.2, W05H5.2, W05H7.2, W06B4.1, W06B4.2, W06D11.1, W06F12.2, W06G6.10, W06G6.2, W06G6.21, W07B8.3, W07B8.4, W07E6.5, W07G4.5, W08A12.2, W08E12.7, W08F4.1,
W08F4.11, W08F4.3, W08F4.5, W08G11.3, W08G11.5, W09B6.4, W09B7.2, W09B7.3, W09C3.2, W09C3.8, W09C5.1, W09C5.12, W09D10.4, W09G12.8, W09G3.6, W09H1.4, W10C8.3, W10G11.17, W10G11.19, W10G11.4, wac-1.2, wago-11, wago-5, wah-1, wapl-1,
warf-1, wbp-11, wdr-5.1, wdr-5.2, wdr-5.3, wdr-60, wee-1.3, wht-2, wrb-1, wrt-10, wrt-2, wrt-4, wrt-6, wrt-8, wwp-1, xbp-1, xbx-5, xpf-1, xtr-2, Y102A11A.1, Y102A5C.2, Y105C5A.1, Y105C5A.10, Y105C5A.12, Y105C5A.1274,
Y105C5B.1, Y105C5B.1413, Y105C5B.1418, Y105C5B.15, Y105C5B.17, Y105C5B.19, Y105C5B.20, Y105E8A.14, Y105E8A.27, Y105E8A.32, Y105E8B.6, Y105E8B.7, Y106G6D.3, Y106G6D.4, Y106G6E.8, Y106G6H.16, Y10G11A.90, Y110A2AL.1, Y110A2AL.7, Y110A2AM.1, Y110A2AR.1, Y110A7A.7, Y111B2A.9, Y113G7A.12, Y113G7A.13,
Y113G7A.14, Y113G7A.22, Y116A8A.4, Y116A8C.10, Y116A8C.29, Y116A8C.37, Y116A8C.38, Y116A8C.465, Y116A8C.49, Y116A8C.9, Y116F11B.11, Y116F11B.13, Y116F11B.8, Y119C1B.11, Y11D7A.7, Y14H12A.2, Y14H12B.2, Y15E3A.4, Y17G7B.12, Y17G7B.18, Y17G9B.2, Y18H1A.4, Y18H1A.9, Y19D10A.11, Y19D10A.17,
Y19D10A.2, Y19D10A.4, Y19D10B.1, Y19D10B.4, Y20F4.4, Y22D7AL.10, Y22D7AL.11, Y22D7AL.15, Y23B4A.1, Y23H5B.2, Y23H5B.8, Y24D9A.7, Y25C1A.2, Y25C1A.6, Y26D4A.3, Y26E6A.3, Y32B12B.1, Y32B12B.2, Y32G9A.13, Y32H12A.8, Y34B4A.10, Y34B4A.2, Y34B4A.4, Y34B4A.7, Y34D9A.3,
Y34D9A.7, Y34D9A.8, Y35H6.3, Y36E3A.2, Y37A1A.4, Y37B11A.3, Y37D8A.16, Y37D8A.2, Y37D8A.25, Y37D8A.8, Y37E11AL.1, Y37E11B.6, Y37F4.3, Y37F4.5, Y37F4.6, Y37F4.7, Y37H9A.5, Y38A10A.2, Y38A10A.7, Y38C9B.3, Y38E10A.22, Y38E10A.3, Y38F2AL.6, Y38H6C.4, Y38H6C.8,
Y38H8A.1, Y38H8A.12, Y39A1A.10, Y39A1A.16, Y39A1A.21, Y39A1A.22, Y39A1A.27, Y39A3B.3, Y39A3CL.7, Y39B6A.13, Y39B6A.25, Y39B6A.3, Y39B6A.32, Y39B6A.37, Y39B6A.42, Y39B6A.5, Y39E4B.13, Y39E4B.6, Y39G10AL.1, Y39G10AR.16, Y39G10AR.32, Y39G8B.1, Y39G8B.5, Y39G8B.7, Y39H10A.4,
Y39H10A.5, Y40A1A.1, Y40B10A.4, Y40B1B.7, Y41C4A.11, Y41D4A.3, Y42H9AR.4, Y43C5A.2, Y43C5A.3, Y43C5A.4, Y43D4A.5, Y43D4A.6, Y43E12A.3, Y43F8B.10, Y43F8B.13, Y43F8B.14, Y43F8C.15, Y43F8C.23, Y43F8C.3, Y43F8C.5, Y43F8C.7, Y43F8C.9, Y44A6D.1, Y44A6D.3, Y44A6D.7,
Y44E3A.1, Y45F10C.6, Y45F10D.16, Y45F10D.2, Y45F10D.7, Y45F3A.8, Y45G12B.2, Y45G5AM.4, Y45G5AM.7, Y45G5AM.9, Y46D2A.2, Y46D2A.3, Y46E12A.2, Y46E12A.3, Y46G5A.14, Y46G5A.20, Y46G5A.22, Y46G5A.34, Y46G5A.36, Y46G5A.39, Y46G5A.7, Y46G5A.8, Y46H3C.6, Y47D3A.14, Y47D3A.34,
Y47D3A.5, Y47D7A.13, Y47G6A.15, Y47G6A.22, Y47G6A.25, Y47G6A.29, Y47G6A.3, Y47G6A.31, Y47G6A.32, Y47G6A.33, Y47G6A.5, Y47G6A.7, Y47G7B.2, Y47H9C.1, Y48A6B.3, Y48A6B.8, Y48A6C.4, Y48C3A.18, Y48C3A.20, Y48C3A.5, Y48G10A.1, Y48G10A.6, Y48G1A.1, Y48G1A.2, Y48G1BM.7,
Y48G1C.12, Y48G1C.7, Y48G1C.8, Y48G8AL.12, Y48G8AL.13, Y48G9A.11, Y48G9A.6, Y49A3A.4, Y49E10.16, Y49E10.21, Y49E10.25, Y49E10.29, Y49F6B.9, Y49F6C.6, Y49F6C.8, Y49G5B.1, Y4C6A.1, Y4C6A.3, Y4C6B.1, Y50D4A.4, Y50D4A.5, Y50D4C.5, Y50D4C.6, Y50D7A.12, Y50D7A.8,
Y50E8A.10, Y50E8A.2, Y50E8A.5, Y51A2A.12, Y51A2B.4, Y51A2B.5, Y51F10.4, Y51F10.7, Y51H4A.2, Y51H4A.23, Y51H4A.6, Y51H7C.12, Y51H7C.7, Y52B11A.8, Y52E8A.2, Y52E8A.6, Y53C10A.6, Y53C12A.10, Y53C12A.11, Y53C12A.3, Y53C12A.6, Y53C12A.7, Y53C12B.1, Y53F4B.11, Y53F4B.18,
Y53F4B.9, Y53G8AL.3, Y53G8AL.4, Y53G8AR.6, Y53G8AR.8, Y53G8B.1, Y53H1B.2, Y53H1B.4, Y54E10A.11, Y54E10BL.3, Y54E10BR.2, Y54E2A.10, Y54E2A.4, Y54E2A.7, Y54E5A.2, Y54E5A.5, Y54E5A.8, Y54F10AR.2, Y54F10BM.12, Y54F10BM.13, Y54F10BM.20, Y54F10BM.6, Y54G11A.1, Y54G11A.2, Y54G11A.3,
Y54G11A.7, Y54G2A.12, Y54G2A.16, Y54G2A.42, Y54G2A.57, Y54G2A.72, Y54G2A.73, Y54G9A.5, Y54G9A.7, Y54H5A.2, Y55B1AR.2, Y55B1BR.5, Y55D5A.2, Y55D5A.4, Y55F3AM.13, Y55F3AM.9, Y55F3AR.2, Y55F3BR.1, Y55F3BR.2, Y55F3BR.7, Y55F3C.9, Y56A3A.16, Y56A3A.28, Y56A3A.6, Y56A3A.7,
Y57A10A.1, Y57A10A.14, Y57A10A.24, Y57A10A.8, Y57A10C.10, Y57A10C.9, Y57E12AL.1, Y57E12AL.6, Y57E12AR.1, Y57E12B.4, Y57G11C.3, Y57G11C.5, Y57G11C.8, Y59A8B.19, Y59A8B.26, Y59E9AL.36, Y59E9AR.7, Y59H11AM.4, Y5H2A.1, Y60A3A.24, Y60A9.3, Y61A9LA.1, Y61A9LA.10, Y61B8A.6, Y62E10A.6,
Y62H9A.1, Y62H9A.7, Y62H9A.9, Y65A5A.2, Y65B4A.2, Y65B4A.8, Y65B4BL.1, Y65B4BL.6, Y65B4BR.1, Y66A7A.4, Y66A7A.9, Y66D12A.1, Y66D12A.10, Y66D12A.16, Y66D12A.21, Y66D12A.3, Y66H1A.5, Y67A10A.2, Y67A10A.7, Y67D2.5, Y67D8B.1, Y67D8B.2, Y67H2A.2, Y68A4A.10, Y69A2AR.1,
Y69A2AR.18, Y69A2AR.22, Y69A2AR.23, Y69A2AR.24, Y69A2AR.25, Y69A2AR.28, Y69A2AR.32, Y69F12A.1, Y69H2.1, Y69H2.17, Y69H2.7, Y6B3B.7, Y70C5A.4, Y70C5B.2, Y71A12B.11, Y71A12B.8, Y71F9AL.1, Y71F9AL.12, Y71F9AL.6, Y71F9AL.9, Y71F9AR.4, Y71F9B.13, Y71G12A.4, Y71G12B.10, Y71G12B.2,
Y71G12B.22, Y71G12B.23, Y71G12B.27, Y71G12B.32, Y71G12B.35, Y71H2AM.1, Y71H2B.5, Y73B3A.1, Y73B3A.11, Y73B3A.13, Y73B3A.16, Y73B3A.21, Y73B3A.3, Y73B6A.6, Y73B6BL.14, Y73B6BL.20, Y73B6BL.23, Y73B6BL.44, Y73B6BL.45, Y73C8B.1, Y73C8B.2, Y73E7A.1, Y73E7A.3, Y73E7A.8, Y73F8A.10,
Y73F8A.1159, Y73F8A.12, Y73F8A.13, Y73F8A.23, Y73F8A.26, Y73F8A.32, Y73F8A.33, Y75B12B.1, Y75B12B.11, Y75B12B.13, Y75B8A.23, Y75B8A.31, Y75B8A.33, Y75B8A.6, Y75B8A.8, Y75D11A.3, Y76A2B.4, Y76B12C.3, Y76B12C.4, Y76B12C.6, Y77E11A.12, Y77E11A.3, Y77E11A.7, Y77E11A.8, Y79H2A.4,
Y7A5A.1, Y7A5A.2, Y7A5A.3, Y7A5A.9, Y80D3A.16, Y81G3A.1, Y81G3A.6, Y82E9BL.12, Y82E9BL.19, Y82E9BL.2, Y82E9BL.3, Y82E9BR.14, Y82E9BR.17, Y82E9BR.18, Y82E9BR.20, Y87G2A.1, Y87G2A.18, Y87G2A.19, Y92H12A.2, Y92H12BM.1, Y92H12BR.2, Y92H12BR.3, Y94H6A.5, Y95B8A.6, Y97E10AR.1,
Y97E10AR.3, Y97E10AR.4, Y97E10AR.6, Y9C2UA.1, yap-1, yars-1, ymel-1, ythc-2, ZC101.1, ZC13.1, ZC132.2, ZC15.1, ZC15.3, ZC155.4, ZC168.2, ZC190.4, ZC204.17, ZC239.20, ZC239.21, ZC247.1, ZC247.2, ZC250.4, ZC262.5, ZC328.5, ZC334.7,
ZC412.8, ZC443.4, ZC449.2, ZC449.8, ZC455.1, ZC477.3, ZC513.1, ZC513.2, zeel-1, zfh-2, zfp-2, zhit-2, zhit-3, zhp-2, zig-13, zig-3, zig-4, zip-11, zip-6, zipt-1, zipt-17, zipt-2.4, zipt-7.2, zipt-9, ZK1010.2,
ZK1037.6, ZK1053.1, ZK1055.7, ZK1067.3, ZK112.4, ZK112.5, ZK1127.5, ZK121.2, ZK1236.5, ZK1248.20, ZK1290.14, ZK1290.5, ZK1307.1, ZK1307.3, ZK1307.8, ZK131.11, ZK1320.13, ZK1320.5, ZK1320.9, ZK1321.4, ZK154.1, ZK177.1, ZK180.8, ZK185.2, ZK185.5,
ZK218.11, ZK228.3, ZK250.2, ZK262.2, ZK285.2, ZK287.9, ZK353.3, ZK355.3, ZK355.8, ZK380.5, ZK418.10, ZK418.13, ZK418.5, ZK470.2, ZK470.4, ZK470.6, ZK484.6, ZK484.7, ZK512.1, ZK524.4, ZK550.6, ZK563.2, ZK596.2, ZK6.6, ZK6.8,
ZK632.2, ZK637.14, ZK643.2, ZK643.5, ZK662.5, ZK662.6, ZK666.2, ZK678.3, ZK686.2, ZK686.3, ZK688.1, ZK688.12, ZK742.4, ZK742.6, ZK757.2, ZK792.7, ZK795.2, ZK795.3, ZK809.5, ZK813.1, ZK813.4, ZK822.9, ZK829.7, ZK84.4, ZK856.11,
ZK858.5, ZK858.6, ZK896.1, ZK899.7, ZK909.3, ZK909.7, ZK930.5, ZK945.6, ZK973.1, ZK973.11, ZK973.8, zmp-1, zmp-5, znf-207, znf-236, znf-474, znf-593, znf-598, znfx-1, ztf-11, ztf-15, ztf-18, ztf-2, ztf-27, ztf-28,
ztf-3, ztf-8, ztf-9, zyg-1, zyg-8, zyg-9, zyx-1

Transcription factor: efl-2 (Transcription factor efl-2)
